# PMC6488738-mmc6.xlsx-LHX8-Target Gene LHX8

Organism: Homo sapiens
Source: Enrichr library Rummagene transcription factors
Set type: gene sets mined from supplementary tables of open-access papers
Resource: https://rummagene.com/

Genes (14):
BTBD3 CDC14A CRABP1 DUSP4 GPC3 HRK PBX3 PELI2 PRDM12 ROBO3 RORA SLC39A6 SOX2 TOX3

Study: PMC6488738
